PMC3457980-pone.0046251.s010.docx-0-Supplementary Table S3 Commonly Identified DEGs After FUS EWS Or TAF15 Knock-Down 7
Homo sapiens, Enrichr library Rummagene signatures

Study: PMC3457980
Set type: gene sets mined from supplementary tables of open-access papers
Resource: https://rummagene.com/

Labelled down (15):
CSTF3 DIP2A EGR1 ETV4 ETV5 FAXDC2 FOS FOSB GEM KRT222 PIK3R1 PPP1R3F SCCPDH SHISA2 SPRY4
